# positive regulation of TOR signaling

Organism: Homo sapiens
Source: miEAA, miRPathDB GO Biological process mature

microRNAs (2):
hsa-miR-155-5p, hsa-miR-16-5p
